Compounds and their targets, Probes & Drugs
Organism: Homo sapiens
Each line gives the genes, then the name.

LIPY (covalent) -> PD139488
LMCPB (covalent) -> PD169219
LMCPB (covalent) -> PD169224
LMCPB (covalent) -> PD169225
LMCPB (covalent) -> PD169228
LMCPB (covalent) -> PD169229
LMCPB (covalent) -> PD169230
LMCPB (covalent; biochemical pActivity 5.12) -> PD169215
LMCPB (covalent; biochemical pActivity 5.36) -> PD169214
LMCPB (covalent; biochemical pActivity 5.4) -> PD169221
LMCPB (covalent; biochemical pActivity 5.5) -> PD169226
LMCPB (covalent; biochemical pActivity 5.77); CTSL (biochemical pActivity 6.8) -> PD169211
LMCPB (covalent; biochemical pActivity 5.81) -> PD169223
LMCPB (covalent; biochemical pActivity 5.85) -> PD169213
LMCPB (covalent; biochemical pActivity 6.1) -> PD169220
LMCPB (covalent; biochemical pActivity 6.23) -> PD169218
LMCPB (covalent; biochemical pActivity 6.82); CTSL (biochemical pActivity 6.6) -> PD169216
LMGT2 (biochemical pActivity 4.93); HT1 (biochemical pActivity 4.95); SLC2A1 (biochemical pActivity 5.17) -> MMV396680
LMGT2 (biochemical pActivity 5.17); HT1 (biochemical pActivity 4.97); SLC2A1 (biochemical pActivity 4.98) -> MMV001246
LMGT2 (biochemical pActivity 5.17); HT1 (biochemical pActivity 5.17); SLC2A1 (biochemical pActivity 5.16) -> MMV665797
LMGT2 (biochemical pActivity 5.17); HT1 (biochemical pActivity 5.17); SLC2A1 (biochemical pActivity 5.17) -> MMV007591
LMGT2 (biochemical pActivity 5.17); HT1 (biochemical pActivity 5.17); SLC2A1 (biochemical pActivity 5.35) -> MMV665994
LMGT2 (biochemical pActivity 5.17); HT1 (biochemical pActivity 5.18); SLC2A1 (biochemical pActivity 5.17) -> MMV000788
LMGT2 (biochemical pActivity 5.17); HT1 (biochemical pActivity 5.18); SLC2A1 (biochemical pActivity 5.2) -> MMV000760
LMGT2 (biochemical pActivity 5.17); SLC2A1 (biochemical pActivity 4.97); HT1 (biochemical pActivity 5.17) -> MMV009063
LMGT2 (biochemical pActivity 5.17); SLC2A1 (biochemical pActivity 5.01); HT1 (biochemical pActivity 5.17) -> MMV665909
LMGT2 (biochemical pActivity 5.17); SLC2A1 (biochemical pActivity 5.03) -> MMV007875
LMGT2 (biochemical pActivity 5.17); SLC2A1 (biochemical pActivity 5.17); HT1 (biochemical pActivity 5.17) -> MMV665830
LMGT2 (biochemical pActivity 5.17); SLC2A1 (biochemical pActivity 5.17); HT1 (biochemical pActivity 5.17) -> MMV007127
LMGT2 (biochemical pActivity 5.17); SLC2A1 (biochemical pActivity 5.17); HT1 (biochemical pActivity 5.17) -> MMV020243
LMGT2 (biochemical pActivity 5.26); HT1 (biochemical pActivity 5.02); SLC2A1 (biochemical pActivity 4.87) -> PD061800
LMGT2 (biochemical pActivity 5.31); HT1 (biochemical pActivity 5.33); SLC2A1 (biochemical pActivity 5.35) -> MMV000963
LMGT2 (biochemical pActivity 5.36); HT1 (biochemical pActivity 5.43); SLC2A1 (biochemical pActivity 5.74) -> PD227178
LMGT2 (biochemical pActivity 5.57); HT1 (biochemical pActivity 5.48); SLC2A1 (biochemical pActivity 5.57) -> PD229425
LMGT2 (biochemical pActivity 6.11); HT1 (biochemical pActivity 6.06); SLC2A1 (biochemical pActivity 6.0) -> Irresistin-16
LMJF_31_2940 (biochemical pActivity 6.01); FDFT1 (inhibitor; biochemical pActivity 6.18) -> PMID17709461C4g
LMJF_31_2940 (biochemical pActivity 6.31); FDFT1 (biochemical pActivity 5.55) -> PD181215
LMJF_31_2940 (biochemical pActivity 7.0); FDFT1 (biochemical pActivity 6.6) -> PD181160
LMJF_31_2940 (biochemical pActivity 7.48); FDFT1 (biochemical pActivity 8.22) -> ER-119884
LMNA (biochemical pActivity 4.35) -> PD226694
